Organism: Homo sapiens
Source: DisGeNET, all sources
Class: Disease or Syndrome

Score 0.3 or more (1):
AKT2

Score 0.1 to 0.3 (1):
LMNA

Score below 0.1, mostly text-mined (12):
PPARG, LEP, LMNB2, PLIN1, AGL, AMPD1, INSR, LMNB1, PIK3R1, SREBF1, ADIPOQ, CIDEC

Disease: Partial lipodystrophy
UMLS: C4316789
